Organism: Caenorhabditis elegans
Source: TFLink, small- and large-scale evidence

Targets (493):
abcf-1, acl-1, afmd-2, ahsa-1, aip-1, aka-1, aldo-2, alg-5, algn-13, aly-2, ani-1, anmt-1, apb-1, aps-3, arf-6, ari-1.4, arid-1, arx-2, ash-2, aspm-1, atgp-2, atp-1, atp-2, attf-3, atx-2,
bath-36, bath-46, bmk-1, btbd-10, cap-1, cap-2, ccar-1, ccdc-47, ccnk-1, cct-1, cct-5, cct-8, cdc-48.1, cdk-9, cec-5, cel-1, cept-2, cfim-1, chk-2, chmp-7, chst-1, cic-1, cku-80, clec-123, clec-169,
clec-2, clec-260, clec-57, clec-99, clu-1, cnk-1, cnt-1, cogc-2, coh-3, coh-4, col-185, col-38, col-63, copb-2, cox-5A, cox-5B, cox-6A, cox-6B, cpar-1, cpf-1, cpg-1, cpg-2, cpna-3, cpz-1, crh-1,
csc-1, ctf-4, ctsa-3.1, cul-4, cup-14, cup-5, cyb-2.2, cyc-1, cyc-2.1, cyk-7, cyn-1, cyn-3, cyn-7, cyp-13A2, cyp-31A3, cyp-43A1, czw-1, daf-10, daf-18, dars-2, dcs-1, ddp-1, ddx-15, ddx-17, deps-1,
dhc-1, dhhc-7, dhs-8, dkf-2, dld-1, dna-2, dnj-19, dnj-22, dnj-9, dnsn-1, dot-1.1, dpm-3, drr-2, dyf-13, ears-2, eef-1A.1, eef-1G, efl-1, egg-1, egg-3, egg-6, egrh-2, ehbp-1, eif-3.B, eif-3.C,
eif-3.G, ekl-1, ekl-4, ekl-7, emb-1, enu-3.3, eor-2, epc-1, exos-3, far-4, fbxa-71, fbxa-90, fbxb-85, fbxc-23, fbxc-50, fcd-2, fib-1, figl-1, fipr-17, fli-1, fre-1, fubl-2, fust-1, gcy-35, gfm-1,
glh-2, gln-6, gmn-1, gmps-1, gpap-1, gpd-1, gpr-2, gst-27, gyg-2, hach-1, hat-1, hcp-1, hcp-3, hcp-4, hecw-1, hex-3, hgap-2, him-19, him-5, his-1, his-3, his-48, hmg-6, hpo-18, hpo-9,
hpr-17, hrpu-1, hrpu-2, hsp-110, hsp-6, hsp-60, hsr-9, htz-1, hum-2, hxk-2, hyls-1, icd-1, icln-1, idh-1, ife-3, ifet-1, ify-1, imb-1, ints-4, inx-7, irld-24, irld-63, jbts-14, kbp-4, kel-3,
klp-16, klp-18, klp-7, knl-3, kvs-3, larp-1, lbp-9, ldp-1, lem-4, lep-2, lev-9, lgc-25, lgc-52, lin-53, lin-54, lin-7, lin-9, lip-1, lips-12, lips-13, lr, lst-4, lsy-13, ltd-1, madf-11,
mam-6, maph-1.2, mcm-2, mcm-3, mcm-4, mcm-7, mcrs-1, mdt-19, mdt-6, mei-2, mel-46, memb-2, memi-1, metl-1, mex-1, mig-5, mma-1, mog-4, mom-1, mpdu-1, mrg-1, mrpl-55, mrps-16, mrps-17, mrps-7,
mtch-1, mtr-4, mut-15, mzt-1, nas-10, natc-1, nbet-1, ndk-1, nduf-9, nhr-186, nhr-212, nhr-255, nhr-47, nhr-86, nkcc-1, nlp-4, nmad-1, noca-1, nol-10, nol-56, npp-14, npp-3, npp-7, nra-2, nstp-10,
ntl-11, oma-2, otpl-1, pak-2, pals-31, par-2, par-3, pas-4, pas-5, pas-6, pash-1, patr-1, pcmd-1, pcn-1, pcrg-1, perm-1, pfd-3, pgk-1, pid-5, piit-1, pinn-1, pkd-2, plk-1, plrg-1, pmp-3,
pola-1, pos-1, pph-4.1, pqn-20, pri-1, prp-19, prpf-4, puf-11, puf-3, puf-5, pus-1, pygl-1, rab-18, ran-1, rbc-2, rbg-3, rbm-39, rfc-1, rfc-4, rga-3, rgr-1, rict-1, rig-4, rme-1, rme-2,
rod-1, rom-4, rpa-2, rpb-11, rpb-12, rpb-3, rpb-4, rpi-2, rpl-12, rpl-15, rpl-17, rpl-18A, rpl-21, rpl-22, rpl-26, rpl-29, rpl-3, rpl-35, rpl-36, rpl-37A, rpl-38, rpl-41.2, rpl-5, rpl-6, rpl-7A,
rpn-2, rpn-3, rpn-5, rpn-9, rps-12, rps-14, rps-19, rps-20, rps-23, rps-25, rps-26, rps-27A, rps-28, rps-3, rps-3A, rps-4, rps-8, rpsa-1, rpt-6, rsa-2, rsl-24D1, ruvb-2, saps-1, sas-4, sas-5,
scc-1, scc-2, scc-3, scm-1, sco-1, scp-1, sdhd-1, sdz-14, sec-61.G, set-16, set-2, set-21, set-26, sgo-1, sgt-1, ska-1, ska-3, skr-18, slc-25A42, smc-3, smc-4, smc-5, smn-1, smr-1, sna-2,
snpc-3.4, snr-4, sop-3, sor-3, spat-2, spcs-2, spd-2, spe-48, sqd-1, srd-44, sre-44, sre-53, srh-16, srh-269, srpa-68, srt-13, sru-9, srw-115, srw-129, srx-21, srx-28, srz-97, ssb-1, sti-1, str-148,
str-68, strm-1, suf-1, sup-35, swsn-3, syf-2, syp-3, syp-5, syp-6, syx-5, szy-20, taf-11.2, tag-280, tag-281, tag-325, tasp-1, tba-2, tbc-20, tcer-1, thoc-3, thoc-7, tim-1, tmed-10, tmem-107, tofu-6,
tomm-20, top-2, trcs-1, trm-2A, ttc-7, twk-10, twk-21, twk-5, txdc-9, tyra-2, ubc-6, ubc-7, ubc-9, ubl-5, ubr-4, ubr-5, ucr-1, ugt-10, ugt-12, ugt-40, unc-132, unc-31, unc-40, usp-39, vars-1,
vha-18, vig-1, vps-32.1, vps-37, wago-4, wapl-1, wip-1, wrt-3, wve-1, wwp-1, xnd-1, xrn-2, zen-4, zhit-1, zhp-2, znfx-1, ztf-28, zwl-1

Transcription factor: snpc-1.1 (snRNA-activating protein complex subunit 1)
